Curated Gene Ontology annotations of one organism
Evidence codes: EXP inferred from experiment

extracellular region (cellular component, GO:0005576)
- P0DPG5 (Mu-theraphotoxin-Ae1a): located in, EXP PMID:27383378

Organism: Augacephalus ezendami
